asymmetric Golgi ribbon formation
Macaca mulatta, Gene Ontology annotations

The asymmetric formation of a continuous ribbon of interconnected Golgi stacks of flat cisternae that contributes to the establishment of epithelial cell polarity.

Identifier: GO:0090164
Parent terms: is a Golgi ribbon formation; part of establishment of epithelial cell polarity
Aspect: biological process
Evidence codes: IEA electronic annotation

Genes annotated directly (2):
- GOLPH3 (golgi phosphoprotein 3): involved in, IEA
- MYO18A (myosin XVIIIA): involved in, IEA
